Organism: Gallus gallus
Source: Gene Ontology annotations
Aspect: biological process
Evidence codes: IBA biological aspect of ancestor; IEA electronic annotation

Genes annotated directly (2):
- SNAP25 (synaptosome associated protein 25): involved in, IEA
- STXBP1 (syntaxin binding protein 1): involved in, IBA

GO term: presynaptic dense core vesicle exocytosis
The secretion of molecules (e.g. neuropeptides and neuromodulators such as serotonin and dopamine) contained within a membrane-bounced dense in response to increased presynaptic cytosolic calcium levels.
Identifier: GO:0099525
Parent terms: is a calcium ion-regulated exocytosis of neurotransmitter; is a neuronal dense core vesicle exocytosis
